Organism: Rattus norvegicus
Source: Alliance of Genome Resources disease annotations
Evidence codes: IEA electronic annotation

Associated genes (1):
- Col6a2 (collagen type VI alpha 2 chain): implicated via orthology, IEA based on COL6A2 (Hsa)

Disease: Ullrich congenital muscular dystrophy 1B
An Ullrich congenital muscular dystrophy characterized by generalized muscle weakness and striking hypermobility of distal joints in conjunction with variable contractures of more proximal joints and normal intelligence that has material basis in homozygous, compound heterozygous, or heterozygous mutation in the COL6A2 gene on chromosome 21q22.
Identifier: DOID:0060942
Synonyms: UCMD1B
Parent terms: is a Ullrich congenital muscular dystrophy
